Organism: Homo sapiens
Source: miEAA, miRPathDB GO Cellular component mature

microRNAs (3):
hsa-miR-4301 hsa-miR-4303 hsa-miR-4762-3p

microRNA set: RNA polymerase II transcription repressor complex
